Factor: BRD2 (bromodomain containing 2) (part 3 of 9)
Species: Homo sapiens
Database: GTRD 20.06
Method: at least one ChIP-seq meta-cluster of the factor in the promoter, -1000 to +100 bp from the transcription start site

Bound genes, continued:
RPAP3, AZIN2, PIEZO2, RNF123, ZNF529-AS1, SYT12, AP3S1, ITIH1, NDUFA10, ANKRD37, LINC01152, SCEL, NEIL2, ORAI1, LOC124900265, ENSG00000247324, INPP5D, TCAIM, ENSG00000256292, EOLA1, FAM222A-AS1, WDR6, KLHL29, SAMD13, DBP,
MYPOP, CHRM4, CPE, SNHG32, ENSG00000262810, ENSG00000229672, AC092803.1, PRTN3, CPOX, SUV39H2, PJA2, SLC46A3, ARID3C, PHLDB2, ENSG00000128438, GEMIN5, AC093496.1, LINC01012, ENSG00000259316, MIR136, LINC01978, AL596094.1, ENSG00000259459, PARD3, CRTAM,
ZNF580, ENSG00000243766, MIR4757, EIF2B3, PRRG4, LAMP5, EFNA5, SERPINB5, KIF15, VAMP3, TOLLIP, RUNDC3A, FBXO3, AC005786.2, ENSG00000231441, RETREG2, CD81-AS1, ENTREP2, ENSG00000279650, MS4A7, CACNA1H, SLC49A3, NTN1, PTPN9, RIN2,
IMPG1, PSMC1, CABCOCO1, ENSG00000223401, LOC100996660, ENSG00000248227, COMMD9, AC073429.2, FLJ13224, ECRG4, ATP5MC2, ERP27, COL6A2, ART5, CD83P1, ENSG00000279068, ENSG00000258376, SHFL, RNU6-299P, ENSG00000234535, HSPA14, HAT1, TNFAIP6, CFAP418, IL20RA,
MXRA7, ZNF12, SNORD54, MOSMO, APOO, THOC3, OR7E109P, ENSG00000267239, KATNBL1, CBLN4, SNORD45A, AC006974.1, ENSG00000234680, ENSG00000226121, BFAR, LOC124902694, SLC40A1, AC006003.1, USP3, SLC25A38, PHYHIP, ENSG00000250644, THNSL1, ENSG00000280163, ENSG00000270166,
ESPL1, GPR35, ENSG00000227087, PIP4P1, KANK2, MARCHF7, ZNF337, KLC2, SLC60A1, ENSG00000224110, LY96, BBS7, MT1X, ZNF224, ENSG00000197214, YES1, GNL1, AP1S1, COG6, CDIN1, EPDR1, LARP1, DEDD2, GNAO1, MAST3,
AK2, ITGA11, LOC105370532, ZFYVE16, UFC1, LIFR-AS1, SNORA21, FOXP1-AS1, ENSG00000267827, ZNF300P1, ERGIC3, IL12RB1, STIMATE-MUSTN1, DUOX2, MRPL2, PYGL, MAOA, GPT2, LOC101927269, MIR542, VPS37C, AC003102.1, DIAPH2-AS1, LINC00937, KIRREL3,
EP300, SOX18, DYNC1LI2, GABBR2, SLC7A6OS, MTIF3, HFE, LINC02875, ZFP28, LRRTM3, TCERG1L, EMB, REV1, PRKG1-AS1, ENSG00000242686, ATF7, RWDD3-DT, ACVR1C, LOC105379230, LINC01126, CASP8AP2, ARL2, ENSG00000267561, ENSG00000226564, ZNF775,
PHAX, RPL35P10, ENSG00000213032, GSAP, BMERB1, PKIA, CGN, AP001437.1, ENSG00000230310, AL627171.1, GALE, CADM4, LDAF1, ENSG00000277444, MTCO1P5, ENSG00000275163, INO80B, METTL17, AC026620.1, TCP11L1, ENPP7P4, ENSG00000267153, HHIP-AS1, DHRS7, ENSG00000240524,
ZNF408, SGSM1, PUM1, LOC101929998, QPCTL, SLC2A14, ENSG00000204709, AC134312.4, AC027601.3, HYOU1, RN7SL431P, CEBPG, ZNF181, MTA2, THAP9, RPL37, POLR2J, ENSG00000235280, ENSG00000270332, RBM12, GUSB, H2AC4, WDR45, ENSG00000196301, YPEL5,
ENSG00000150526, SHLD2, LINC00570, ENSG00000280303, CDKL2, CNTNAP3, AIFM3, AC020934.2, SLC1A2, SERINC5, PNRC1, MIR4477A, AGMO, PHLDB3, SNAI3, SLF2, LRAT, CILK1, DGCR5-1, CCND1, NKIRAS1, ENSG00000256982, LIX1, MAN2B2, DUS1L,
RAB3C, ENSG00000211808, MANEAL, C1QTNF3, LOC339685, CCR7, SLC33A1, RUSF1, SEMA3C, PHF1, NENFP3, LINC00629, LRRC36, TFAP2C, ZFYVE26, MPHOSPH9, MTG2, ENSG00000258957, FRG1-DT, COX18, MYLK3, PRMT2, ENSG00000256407, LOC124909425, SLC25A21-AS1,
WFDC2, NOP35P1, TMOD1, ERICH3, SEPTIN2, AC091588.1, TXLNB, AREG, CBLN3, CFP, SLC9A9, RN7SL838P, TFAP2E, BTG4, PRTFDC1, ENSG00000145979, WRAP53, LOC124901582, NDUFB10, ADCY5, AC087749.2, AC138761.2, BRD4, PRUNE1, CIITA,
SMAD4, SPAG1, ENSG00000223734, MAP3K5, LMX1B-DT, WWOX, C1orf122, CDH18-AS1, KMO, ENSG00000228510, STOM, COL20A1, ATP6V1E1, PRDM11, FAM32A, CYB5R3, ENSG00000242255, SEMA6C, NEU1, AL139807.1, ENSG00000267174, NFE2, AC097724.1, AC100778.2, POU6F1,
ENSG00000234941, GAL3ST3, BKGD, ENSG00000269954, AC117386.2, TSHZ1, CA14, ANKRD65, DNAJB6, CHMP4C, TOM1L2, AC245041.2, TAB2, ATG4D, ARHGAP28, ENSG00000255533, UBE2A, ZNF66, MOB1A, EPHB4, ZNF106, LRRC15, NUP35, MIR15B, RUSF1-DT,
DOK6, ENSG00000269243, PCDHAC2, LRRC8D, MOB3A, ITGAX, PJVK, HOXA10-HOXA9, IFIH1, ENSG00000231529, SMAD5, ENSG00000260173, CBX6, ENSG00000253633, ENSG00000270024, ADAM17, AC027451.1, MIR642A, LGALSL, HIF1A-AS3, GAPLINC, AC012313.7, RPL23AP12, PPP4C, AC009133.4,
AVL9, NACA, AC010624.2, NUPR1, ARSK, CLIP3, KBTBD2, PRDM7, TERF2, ENSG00000231703, SIM2, SCARA3, ZSCAN5A-AS1, FZD1, ENSG00000259080, ENSG00000272525, FOXN4, BRMS1L, NFYC, AL450468.2, CHRNB4, TMED1, SUPV3L1, CDKN2B, AC018442.2,
SEC1P, KIF12, ARHGEF39, MET, PRPF18, CPT2, VCF1, RPS18, LURAP1L, ENSG00000236677, FTL, ENSG00000229440, RALYL, EMX1, LINC01399, C2CD5, PMS2CL, FOXRED1, AL136301.1, SMCO1, LDB1, C1QTNF2, TGFA, TBC1D23, CSRP1,
LOC124904411, TMEM94, GTF2IP4, ENSG00000253917, ENSG00000237676, LRRC27, ENSG00000252850, TCTN3, CST7, KNL1, MKKS, ENSG00000239500, EYS, MIR3648-2, AC015909.3, AC016526.4, SPINK5, GJD3, SYT9, THNSL2, LINC00703, ENSG00000230457, ATP6V0A2, TRG-AS1, CHL1,
ZFP41, ARAP3, LOC124906685, AC084809.1, SNX29P2, LINC00639, DMRT2, LOC100131496, PITX2, ATXN2-AS, MIR4281, TBC1D3JP, ENSG00000276868, SORCS2, GM2A, POLR3A, CLU, LINC01235, RNU6-1299P, LINC02912, KLF11, ENSG00000257411, SUMO1, MIR4665, AKIRIN1,
LINC01448, USP14, TBXAS1, PSKH1, LRRC28, BFSP2-AS1, IL12RB2, ENSG00000270896, DYNC1I1, AKR1D1, AL121985.1, ATXN7L1, DNM1P46, TOMM20, CST9, ATP2B4, CYP1A1, CD163L1, ENSG00000279605, LOC101927708, FLJ20712, CCDC87, MIR583, CYP2U1, MKRN1,
PSAPL1, DHX8, AC009126.1, KCTD7, PHETA1, RNF113A, CRYM, ENSG00000267278, SCAF4, SRD5A3, LRP4-AS1, CYB561D1, ENSG00000215452, AC096639.1, ELF1, ZNF426, CROT, CARM1, IL9, ENSG00000272619, FYN, GRTP1, MUC5B, LOC124906002, FREM2,
OBSCN-AS1, CCDC191, PLEKHG2, APOL3, LEMD3, KCTD15, ABCC8, ENSG00000272006, LILRB1, AL160313.1, AC073263.2, AZU1, CDK18, PAFAH1B2P2, ARPC1B, PPP3CC, TRAV8-6, SLC1A4, PPAT, AC005224.1, ABCC3, WIPI1, AC022211.3, AC116667.1, GLT8D2,
BCHE, EFCAB13, ENSG00000271192, SAMSN1, ENSG00000237074, KRT16, CHST1, SPINDOC, PIDD1, LINC02749, CHRNE, ARRB2, HMOX1, TSLIG2, LOC124904613, ENSG00000218561, RPL17, WNT3, LOC101927769, DPY19L2P4, HPS4, NADK, TRAF7, L3MBTL4, AC098850.2,
ENSG00000259826, TBC1D28, RPL21, IST1, LOC107984643, CBX2, GTF2IP15, ENSG00000217314, ZNF160, HLA-V, SPTLC2, DNAJC28, PLEKHA1, DNAJC2, CIMIP2B, ENSG00000227953, LINC02395, AC068987.2, BRD7P5, SNHG18, DDN, MLX, TGFB2, PBX1-AS1, FAHD2A,
SYCP2, RPL15P18, EXOC8, TTC16, CDR2L, ENSG00000226553, C2orf72, SACK1F, SNU13, UNC45A, PLP2, WARS2-AS1, MTFR1, LINC02889, RALBP1, H4C1, LINC02323, AQP5, VDAC2, CHID1, ENSG00000255465, EIF2B1, LINGO1, METTL5, AC138207.4,
ABCC13, NAMPT, HS3ST3A1, ENSG00000259984, MIR301B, PIP4K2C, GPSM3, HAND2, TRIAP1, TRAPPC3, ENSG00000273272, CST2, CARS2, ENSG00000228350, AF213884.3, NCOA6, TMEM184C, DIP2A, AL161668.1, RNU6-219P, L34079.3, GDAP1, ENSG00000279369, ARHGAP24, AC125613.1,
INTS5, STARD10, PALD1, MYO18A, AGBL4, LHX3, GABRG3, SVIL-AS1, ENSG00000215464, MIF4GD-DT, IGKV6D-41, ANKRD33BP1, MTO1, CTSA, IFT172, SRGAP2B, RPP25L, MVK, LOC105373888, ENSG00000280426, KIF26B, EIF3F, ENSG00000233058, XKR9, LOC112268173,
LOC107986951, ENSG00000233664, ENSG00000279480, FAXC, ENSG00000273961, LINC01910, STAT3, METRNL, C14orf119, UBLCP1, RPE, DNAJA3, SOD3, ENSG00000272822, THBS1, SNHG33, COXFA4L2, NXPE3, IFTAP, ATP5MF, MIR2117HG, METTL16, E2F1, STAT4-AS1, NDRG4,
FBXL15, ABHD18, UQCR10, LOC101928965, SNRPD2, AP004609.3, EPHA4, IL1RAPL2, SCGB2A1, C6orf118, FANCL, ASAP1, MID2, BEST3, ENSG00000223774, RAPGEF6, EPC1, LHPP, AC009088.3, MAPK6-DT, DHX35, CWC25, THAP1, PDE4C, AC104823.1,
DCP1A, PRIMPOL, FAM219B, ADGRG2, TBX5, ECT2L, RIC3, CCN5, TRMT10A, WWP2, AL355482.1, ENSG00000267282, AL358472.4, NCOR2, KCNK3, STARD4-AS1, GSTZ1, XRN2, UBE2L3, FCHSD1, TTLL7, ISY1, GAS6, EHD1, CLDN3,
AFG2B, PORCN, AC026191.1, WNT4, PCDHB11, ENSG00000268434, SLC36A1, BTBD8, AC084871.1, LKAAEAR1, KPTN, LNCOG, LRFN1, UCHL1, KBTBD6-DT, LYSMD4, FAM9C, CPA4, ZNF267, CLVS2, ENSG00000249406, CPS1, KIZ, HDGFL3, HSPB7,
TBKBP1, RAB14, RPS7, PTCD2, PIK3R4, PCAT7, CDK19, AP001496.2, LINC02168, ENSG00000237259, AHDC1, SAP30, DPEP2NB, IFT70B, AC124067.2, TAS1R2, GRB7, ZC3H3, ENSG00000275646, ANKRD2, XRCC2, ENSG00000227758, ENSG00000279692, ENSG00000279959, ATP5PB,
WDR25, ENSG00000237438, NDRG3, B3GAT3, PAH, ENSG00000223612, ENSG00000251569, ENSG00000126861, FLI1, NANOGNBP2, ENSG00000259863, TRA2A, TRIB2, NUDT3, SUPT16H, LMO2, ENSG00000236847, MIR584, DGCR8, ENSG00000260521, CDIP1, CHRNB2, KHDC4, DCBLD1, USP11,
RECQL, LILRA2, MTATP6P1, DGAT2, KIAA2013P1, LYPD5, VPS4A, ENSG00000233695, LINC02449, LINC01947, CYP3A51P, PURA, SLITRK1, ANAPC1, ZNF672, WAS, ADGRF5, TMEM54, RNPC3, KIFC2, TTLL11, ENSG00000280255, EAF1, NRXN2, ABCF1,
ENSG00000240790, ENSG00000266929, HCFC2, FRG1JP, SLC25A15, RPS6KA2, GXYLT1, LNX2, ENSG00000280032, MIR4439, ENSG00000244142, TXN2, CPSF1, MAMLD1, Z97205.2, WBP11, CIZ1, AC008825.1, DOCK7-DT, LOC124900188, NRROS, CENPC, ELP2, ZNF527, ZNF615,
ENSG00000188850, DUSP9, SNRPN, MEX3D, BCAS4, SF3A2, SELENOM, RN7SKP109, TBC1D8-AS1, LOC100420990, HAR1B, TMEM184B-AS1, RNU6-497P, SOX5, SLC44A3-AS1, AC025754.1, SNORA71D, PLAG1, MARCHF10, NCBP3, ENSG00000229700, YIPF1, YWHAQ, SYT1, APLP1,
CXorf58, FSIP1, AQP2, FAM20B, SLC4A11, SNHG29, RPL14, CCDC28B, RAB40B, FAM47E, ENSG00000250778, PALB2, MTF1, SLC16A2, RRAS2, EVPLL, ENSG00000266086, RAPH1, NUDCD1, SCAANT1, CIAO2A, LINC00856, ID1, ZNF354B, CANX,
GNB1-DT, MIR548AJ1, ZNF556, PIK3R5-DT, ATP6V1B2, CFAP95, RPL7AP8, FBLN2, ACTR3, SPATC1L, ENSG00000260475, PTGES3P4, ENSG00000233292, RNU7-27P, KIF18B, ATP2B3, KIAA1614, RNU6-364P, TNFAIP3, CD22, ENSG00000257531, ST20-MTHFS, TMEM50A, ENSG00000227406, ENSG00000261431,
AC145207.7, CMTR2, FANCM, IL11, ENSG00000229590, THEMIS2, ARL17A, PIGR, MAPK3, DIP2B, TPK1, AC068722.2, PPP2R5A, ENSG00000220204, AC128687.2, TRIM6, DAPK1, CCT6P1, RPL19P19, SPTLC3, MXD1, GRID1, TWIST2, WDR5B-DT, KLHDC9,
OOSP1P1, ENSG00000266953, TVP23B, ATP8B5P, GTF2IRD1, C9orf43, ENSG00000236420, USH1C, PI3, RN7SKP118, ENSG00000280093, AC067817.1, MEPCE, BCL9, ENSG00000239332, AC118754.2, FGFR1OP2, DDX19B, FHOD3, EXOSC7, MIR3124, LINC03135, SF3A1, SLC39A13-AS1, HOXB-AS1,
ENSG00000249345, RNU6-1106P, ENSG00000279257, ENSG00000277465, SLC35E4, RAB3A, LINC00896, ENSG00000224318, ZNF852, SERPINB2, THOP1, KYAT1, ENSG00000269678, TPGS1, ISL1-DT, ISL1, SETX, AL356289.1, STK4-DT, KCNMB4, RC3H1, APOBEC3B, BEX4, ANKRD36, ENSG00000253603,
GSK3B-DT, ANXA2R-AS1, ALDH6A1, VENTXP1, ITGAL, LOC124900268, TIGD3, ENSG00000249435, MT2A, CSKMT, CASP9, SNORD60, ENSG00000258457, AC074194.1, MYEF2, TMCC3, ENSG00000227702, SUCO, AC009163.7, WEE2-AS1, ARID1B, ENSG00000230337, MED1, MIR3934, ENSG00000216621,
BRD8, TVP23C-CDRT4, ENSG00000279602, C8orf34, NEK2, NANP, ERC1, RNU1-44P, AMBRA1, SEPTIN7, ARPC1A, ENSG00000214189, AC117465.1, SLC35D3, RBM3, DNAJC22, NEK4, VPS13C, LOC105372143, PHKA1, LINC02372, RNA5SP467, ZNF675, AP006547.1, PDCD1LG2,
TMEM156, OIP5, ENSG00000236750, B4GALNT1, HOXC-AS1, RPL12P40, ENSG00000224988, PTPN12, ENSG00000283108, FYB2, ENSG00000255700, ENSG00000241721, RNU2-37P, ENSG00000224486, SFMBT2, TRCR1, GSTM4, ANKRD20A5P, NF1, NDUFV3, LINC01535, RPL21P117, ZNF613, ENSG00000237453, MID1,
AC020922.3, NOP16, ALDOC, AP005131.6, LOC122455340, TMEM38B, DIMT1, BAG6, SCO1, ENSG00000279212, LRRFIP2, VMAC, BCAR1, ENSG00000236333, LINC00665, KBTBD11, AC246680.1, ZNF337-AS1, ENSG00000229647, ENSG00000267121, ETNPPL, ENSG00000260624, TSPAN2, LAMA1, CARD19,
SOX30, AVEN, BAIAP3, THAP3, ZC3H12D, SELENOOLP, UBE2J1, LINC02111, LINC00648, DGKD, MRPL46, AC108134.2, WNT2, TMEM221, MIR7-3, CNOT8, UBXN2A, PHF7, AC087190.2, SNORD25, ENSG00000271395, LPP-AS2, PDIA4, AC126696.1, GINS1,
MIR1205, TAF1D, SATB1, TNFRSF10B, AC068831.6, ST3GAL1, ENSG00000258805, ENSG00000152926, PSMA8, ENSG00000263620, YBX2, HACL1, ENSG00000212952, ERCC1, ARTN, LOC729654, TMEM72-AS1, ENSG00000249774, RNVU1-3, AC004839.2, AC147651.3, H3C13, ZNF542P, LOC105376892, RBMX2,
BX322557.1, ENSG00000213328, ENSG00000279791, THBD, EBAG9, CWF19L2, LSM14B, WDR3, PSMA6, PDE4A, RN7SL346P, RUMY1, DLL1, AL049648.1, SNORD115-15, JARID2, C14orf93, HRC, ANO10, LINC02815, PMS2P4, HCG27, TPM2, ENSG00000235943, RNU6-65P,
ENSG00000273407, ENSG00000231243, MELTF-AS1, ENSG00000170919, COL19A1, PCIF1, AC092069.1, ENSG00000228340, ENSG00000280304, DRAM1, DNAH2, ENSG00000215296, LOC124904769, NIPSNAP3B, CARMIL3, SYP, EPS8L2, SAT2, CRYGD, AC018761.3, ENSG00000237540, NAMPT-AS1, CMTM8, IDNK, MIR212,
ENSG00000279724, RNU6-751P, RGL1, SNORD58A, AL392046.1, TMEM98, HOXD4, CXCL2, ZNF780B, DENND5B, ENSG00000232202, HS6ST1, AF186192.3, TMEM175, DENND2D, SSPN-AS1, TNFRSF1B, PRDM1, PARGP1, PCSK5, KCTD12, JOSD2, LOC124905013, LCN8, ENSG00000268518,
SLC41A3-AS1, FAM3C, RNASE4, DYNLRB2, KARS1, PAF1, AC096536.2, ACOX1, LMAN1, TRPC6P5, ABO, RFC3, TPTE2-AS1, KRTAP4-9, SLC7A11, GRAMD1A, AL009181.1, ENSG00000226427, RERG, LRRN2, NALT1, SLC25A25, GALNT18-AS1, DDX46, ENO1P1,
POLR3G, WFDC3, CDK7, AC009403.2, CT70, LOC124900324, TMEM140, ENSG00000248993, KLHL30, AC005342.2, STAMBP, LANCL3, TMC8, KIAA2012, STAG3L4, HLA-L, AC243960.1, MTOR, PER2, MGC27382, ENSG00000242242, RIMOC1, APTR, MSMP, THSD4,
LINC02175, KATNIP, LOC101929408, RBX1, TRMT9B, MRPL45, APPL2, SEPTIN9-DT, ADA2, RASSF8-AS1, RAB26, HMGA2-AS1, IRF2-DT, NLK, Metazoa_SRP, LYRM9, AC015712.7, KIF6, TMEM97P1, TBC1D20, MIR3651, ENSG00000270664, SCARNA16, PKD1L1, PAK6-AS1,
ENSG00000236953, CCDC85C, LOC101927259, LHX1, SLC16A9, ASPM, ZNF607, SRSF8CP, PDE4B, CDC42EP5, FUCA2, ZSCAN23, AC012572.1, OSM, GLCCI1, AKAP12, HSPA2, AL356310.1, FGD5P1, POLR1A, PHYHD1, SORCS1, MDK, DYM, UBE2J2,
CDRT15P3, LINC01273, CDKN2A, ARHGEF1, ALDH1A2, FAM13B, BCL11B, GOLGA8B, C9orf78, POP7, PTEN, AC242426.3, IGFBP4, HIGD2A, AC106789.1, AC092849.2, LINC01730, HSD17B10, SAP130, HAND1, PCGF3, TTC28-AS1, EIF4G2, DTX2, ENSG00000256155,
SDHC, SLC4A8, RPS4Y1, NPM2, CTBP2P4, TYW5, KLHL32, NUDT9, NALCN, ENSG00000232504, CMTR1, NOTCH4, SIGLEC12, MIR1207, AP005482.2, CSH2, AC025521.1, PIGU, SELPLG, SPATA3, ZIC3, ENSG00000280247, SLC38A5, GSTM3, ENSG00000280671,
BICC1, AURKBP1, ENSG00000267678, NR4A2, RNA5SP194, PLEKHO2, MMP13, TIAM2, GOLGA1, VPS8, DYRK2, SEC24B-AS1, OVGP1, ENSG00000254791, ENSG00000261437, AC067930.1, AC093911.1, ENSG00000232946, BTD, CLDN12, ENSG00000254262, RLF, CPM, AC093484.4, PIK3CD-AS2,
MAP3K8, GABRD, RN7SKP260, ENSG00000275645, HSPA12A, TTC5, TMEM256, PEX14, PPM1F, LOC105371597, MGME1, SIAE, TSPAN17, AC020978.5, TAF2, MIR381HG, COX7B2, LINC03014, ENSG00000196826, SART1, ENSG00000213204, LINC00870, RUFY4, GNAT2, AFMID,
APLNR, SCRN1, ZNF264, H2AZ2-DT, TEX264, THG1L, DEF6, RBFOX2, SULF2, PTPN21, GRHL2, ZNF462, COPS6, LOC105372705, SNX9, ING4, RIBC2, RAB11FIP3, MIR3913-1, OPRM1, CCNQ, GOLGA4, SRSF5, ENSG00000261045, BACC1,
COX6B2, ENSG00000253691, TASP1, EMC7, STX5, NEK6, MIR548H1, AL161640.1, COL27A1, MIMT1, FAM20C, TRBV13, RAB19, SETDB2, LINC00939, SMIM14, STEAP4, MRPL57, NDUFA1, PSMA5, BSN-DT, FOXG1, PRKAA2, LONP1, LOC100507562,
NVL, C22orf46P, JMJD7-PLA2G4B, MUS81, LOC107984784, NCAPG2, INIP, RYR1, SIRT2, ENSG00000231424, AL844908.1, UBE2E2, RASIP1, ENSG00000266448, RPL23AP8, CD8A, RELL1, SLC25A33, NAPSB, RAPGEFL1, RBM20, AC135782.3, IL1B, TLK1, AC231533.1,
RSPH9, AC124319.2, ENSG00000214132, ENSG00000283023, LYL1, AC008539.1, NKX6-3, ENSG00000214111, AC008737.3, DSCR4, EPB41L5, TMEM127, ENSG00000231162, AC011491.3, TXK, DUS2, MIR7-3HG, CYTH4, LTK, SLC2A3, TMX4, IMP4, IMP3, ZMIZ2, AC090023.2,
MRPS18B, MGAT4A, FDPSP9, S100A16, KDM6A, CFAP68, CCNYL1, CDK2AP2, TROAP, KRTDAP, ENSG00000274836, EMG1-1, BLACAT1, BRPF1, SMARCE1, AGO3, ENSG00000229766, PATL1, RMP24P1, ZCCHC18, MIR4754, KANK1-AS1, TELO2, ZNF704, NHP2,
ATP2A1, SLC35E3, CFAP45, SMARCA1, MIR4760, AC138466.1, ENSG00000280194, SNX4, CENPH, SCN5A, ENSG00000254552, STMND1, PRAM1, PRPS1, FRAS1, RAB2B, ENSG00000256632, CAND2, MT-TN, ZNF687, RBPMS2, AL135910.1, PGP, PORCN-DT, PEX12,
ENSG00000226074, ENSG00000255400, SLC61A1, MIR4458HG, GABARAP, ENSG00000267446, LGALS9C, ENSG00000258539, DARS1-AS1, AL356740.3, CD44, ZNF780A, NUP43, GORAB, CRHBP, RBM15-AS1, DNAH9, MCTP2, ENG, RPLP1, AXIN2, AC090970.2, THUMPD2, TEKT1, PTGR1,
NDUFB6, FAM86KP, ENSG00000230630, AC026803.2, HDAC3, CD82, MFAP3, AC013565.3, WWTR1, AC079305.3, TDH-AS1, CNPY3, TOMM5, PLEKHM1, ARF4, RUNDC1, ENSG00000254929, SDC1, ATG14, AC118553.1, CEPT1, AQP3, CSRNP2, LOC124904631, CDKL4,
ENSG00000271443, RPP38-DT, CCSER1, MIR137HG, ERVMER34-1, CD55, APBB3, ENSG00000259753, LRRTM2, PTPN20, APH1A, OASL, SH3BGR, C11orf24, TGDS, ZNF232, ZGLP1, BX255925.1, ENSG00000268400, ENSG00000242770, HNRNPK, AC005486.1, UQCR11, ENSG00000105793, NEUROG1,
PRODH2, ERICH1, HAS2, SLC29A1, CACTIN-AS1, SNORA57, LOC101927993, ENSG00000206145, ZMYND11, AC004080.2, ADD3-AS1, YAF2, NDUFA11, RB1-DT, SRGN, LOC124901449, RPLP0P10, PLK3, CR1L, NAAA, SLC25A14, AC027237.4, LAMTOR3, ETV3, CLEC12B,
DMRTC2, AC091588.2, NUP42, SLC37A2, TRAF2, LINC01872, SLMAP, CASC18, RAB15, ENSG00000217159, LOC101929106, MPV17L, ENSG00000226965, DACH2, SH3RF2, GXYLT1P6, ENSG00000227438, ENSG00000267604, RNU7-26P, FHAD1-AS1, AC069213.1, AC092279.1, ENSG00000228791, CAPN5, ATL3,
TAGLN2, CAVIN2, SLC66A3, COPG1, ADM5, AC016876.3, AC092067.1, CECR3, GSDME, SPESP1, PRR13, SUN5, MMP25, CCDC28A-AS1, NFXL1, PDK2, ACP2, CHORDC1, CCDC149, RLBP1, ENSG00000244676, NUDT16L2P, HYCC2, HCN2, ZFHX3,
CYFIP1, IFT122, MAPKAPK3, CXCL6, SPG11, ENSG00000240338, ATP2B1, COL1A1, UGT1A6, GNG10, ACOX2, AC008993.3, CHKB, RNF38, LINC00847, TTLL9, ARHGEF7-AS2, PILRB, RAD51AP1, MIR4489, ACOT11, AC007193.1, LANCL1, TSPAN13, ENSG00000275674,
TCIRG1, CFAP119, AL591212.1, FETUB, GPR180, SPTY2D1, KYNU, STC2, ENSG00000252461, AC121338.2, KLHL28, AC005972.1, B4GAT1-DT, CCDC71, ENSG00000264057, SIRT5, CACNA2D3, ITGA9-AS1, LUZP1, KREMEN1, TMEM220, AC018521.2, AC254633.1, AC012615.1, C3orf62,
AL049612.1, AC106799.1, RNU6-704P, TMEM132B, CNOT9, PKLR, ZMIZ1, NOTCH2P1, GNB2, AC025031.4, ZNF77, MIR4435-2HG, MYO6, ADAMTS5, CR2, AC009505.1, ENSG00000230681, RPPH1-2P, SFT2D2, MZT2B, ENSG00000258959, SH3PXD2A-AS1, LHFPL6, PRP4K, GYG2,
COA6-AS1, XPO1, IHO1, JKAMP, DHX40, NOTUM, SCAI, BCL2L14, SOX5-AS1, ENSG00000253111, L1TD1, TNIP1, SSC5D, DNM2, ZNF169, PCGEM1, LONRF2, HTD2, SLCO2B1, LINC01816, DICER1-AS1, AP001432.1, LYST, TEX56P, FAM133GP,
ENSG00000228144, GTF2H2C, GFM1, ADD3, ANKRD53, CIROP, IFT25, ENSG00000225205, TBCEL, ENSG00000215146, SNURF, XPNPEP1, PPFIBP2, FAM110A, AL359915.1, MIR1538, LOC124902923, MMP16, PABPC5, PLGRKT, DPCD, COX7B, NR1D1, SNHG5, IGLV1-40,
PSAT1, LINC01014, DDB2, RELB, TRIM5, RENBP, CCNO, FAM187A, TNFRSF10A-DT, CASC11, AKAP2, DPP3, KDELR3, DVL1, TESC, STK33, IHH, FAF1, ENSG00000276141, LOC124904767, HEY2, EIF6, GFPT1, COL11A2, DAP-DT,
INPP5F, ENSG00000230731, BMAL2, TXNDC11, MIR643, FOXA2, GBP2, DDERMMAL, ARFGEF1-DT, MROH6, HEXB, SPG21, SYCE3, AP000697.1, AL354892.1, AP005229.2, SGO1, PABPC5-AS1, SCO2, RAD23A, TRAV26-1, SYN1, LRIG3-DT, RPL35AP, NUCB1-AS1,
SCN1B, ZSCAN5B, CYP26B1, PAK1, RRM1, ENSG00000230438, ZSCAN29, LOC105373100, AP000347.2, LMO3, ENSG00000233705, MIR601, ENSG00000278791, MYCBP, LOC105375992, ENSG00000265916, NTPCR, LYPLA1, HSPB9, TLE1-DT, LAS1L, MAP2K5, PPP3CB-AS1, ELAVL1, MAPKAP1,
ENSG00000269811, SPMIP3, ENSG00000255900, RNLS, IFT70A, AGMAT, AC010776.2, ENSG00000258465, ENSG00000255432, RAET1E, IMP3P2, ENSG00000213574, DTX1, LSM6, AC012508.2, ENSG00000255146, POLR2H, GOSR2, HMGXB3, UQCRC2, TTI2, CSE1L-DT, AC083801.2, DHX29, AC233702.9,
PRR5L, FKBPL, MIR6892, RYR2, SYT17, CHURC1-FNTB, SPCS2, MIR618, PRRG2, ENSG00000277324, RPL30P9, AL138762.1, ENSG00000279036, TUBB2B, TREX1, FRMD6, ENSG00000271002, ARF1, CUZD1, HTRA1, EIF4E3, CANT1, MIR567, SLC25A53, SLC10A6,
CFAP61, ENSG00000258655, ASTL, NFAT5, TEDC2, CHRD, PGD, ERRFI1, CSDC2, UHRF1, FMN1, UBOX5, TYMS, AL121578.3, ENSG00000256044, GADD45A, AC005520.5, CLUHP3, LRMDA, BET1L, ENSG00000259242, MRPL1, HLA-G, RNU6-8, ANKH,
HAPSTR2, DRGX, MIR4259, OSGIN1, LOC101929269, DPH6, WDR45B, AP006621.1, NEU2, ENSG00000218048, BRPF3, NOC4L, AL133297.1, SNHG12, LEFTY2, ETFDH, LRP10, LINC02783, HSPA5-DT, TOR1A, ARHGAP35, CD72, GVINP1, PPP3CA-DT, PIK3C2G,
JUP, ARCN1, CCDC63, STARD5, MIR1179, GAA, UBE2Q2P11, DLC1, MIR3180-4, PLD6, SLC25A5-AS1, Z99774.1, ATP6V1F, TYW3, IFRD2, KLHL13, UIMC1, U2AF1L4, CCDC3, SPON1, ENSG00000230155, ERVK3-1, CNOT7, RALB, BORCS6,
ITPR2, MATCAP1, LRRC2-AS1, ABCG4, FAM149B1, CCDC43, RPPH1, GASK1A, OTULIN, AC022509.3, AL139286.2, ADCY7, DBNDD2, CHPF2, LRRC37A17P, ARV1, TRAPPC10, MRM2, LINC00237, ALDH1A3-AS1, DNAAF9, ENSG00000251015, LINC03009, B3GALT5, TFIP11-DT,
RAB1A, RPS28, SCAMP4, LOC100506474, ENSG00000225336, ENTPD8, ENSG00000277035, GALR1, GLIS3, BEST1, ENSG00000236514, ZNF430, AQP10, NIT1, POMK, MAP2K4P1, ENSG00000283269, ENSG00000233170, AC110285.5, AC253536.3, TRPM6, RNF167, AMN1, ENSG00000254732, CFAP157,
LINC00904, CCDC91, ACTG1, AURKAIP1, TRAPPC12, UQCRHL, ZSCAN30, ATP4A, DNAAF4, DDX28, EIF2AK1, CXCL16, AMIGO2, PPIAP64, SLCO5A1, ZC3H11A, TRAF3IP2, NOP14, TERC, TRD-AS1, ILRUN-AS1, JHY, SUGT1, NECAP2, ENSG00000267422,
LOC107984365, LOC100294713, PAQR9-AS1, TRABD2B, TTC22, NPIPB2, MAP2K6, FRMD6-AS1, ENSG00000260706, AL136131.3, C5orf63, GTF2A2, LAP3, OXA1L-DT, SF3A3, ENSG00000261002, MEST, LINC02432, AL359551.1, RAB27B, ENSG00000236229, RAB3D, ZNF567, MEX3B, IER5,
AC008655.2, CRPPA, THEM6, NCR1, LRRC37A3, SFXN4, PCYOX1L, ATP2C2, NBPF26, HOMEZ, CHRM3, AC007405.3, ENSG00000254333, XIAP, RUFY1, PIP5K1C, COL6A1, TAMALIN, DPYD, ENSG00000225138, PDE5A, EEF1AKMT2, PPIP5K2, GIGYF2, CCDC9,
RBM26-AS1, WDR7, TIPARP, HSP90AB1, MED18, CACNB3, SNN, ENSG00000230501, ENSG00000279504, PGLYRP2, CEP295, PNPLA2, SLC22A4, LOC124900516, C1orf56, DEPP1, COG5, AL031665.2, TMEFF1, ENSG00000171714, WAC, CTBP1, PCDHA10, SPATA3-AS1, RBM42,
AC010201.1, FEZF1, ALPK1, GYS1, KIF1C, PRPSAP1, ENSG00000215447, ITIH3, ENSG00000197445, NUP54, ENSG00000255966, ENSG00000259669, ZPLD1, ZNF776, SPRING1, ENSG00000203321, MATN1-AS1, GABRA6, TGM5, LOC100507053, NDC80, ACSS2, PKIG, ENSG00000228407, USP49,
RNF43, AC026954.3, CDK2, PPIB, HOOK3, CEP164, ZFX, LOC107984948, ZSCAN26, RNU6-1003P, COQ3, PPP1R12B, PARG, NRM, DHRS11, DMP1-AS1, TRMT112, MAP1A, MIR100HG, ZBTB3, CPB2-AS1, POLR2E, BMP7, ELAVL3, WARS2,
TMEM30A-DT, MT-CO1, CRACR2A, ENSG00000267742, AC103808.3, COMMD1, LOC124902477, ENSG00000234690, HS3ST2, ZNF474, N4BP2, AP005329.3, ENSG00000272894, DDX11L17, IGSF5, ENSG00000282413, RB1, HEATR5A, MTURN, ZNF652-AS1, CILP, ENSG00000251186, AF107885.2, GCDH, ENSG00000220614,
ADAMTS7P1, SIX6, TNFAIP8, LRP1B, ENSG00000224040, BAP1, RPS6P10, NEURL3, KCTD8, IL13RA1, DLGAP1-AS6, PARP10, CLDN7, ENSG00000279283, AC103702.1, HERC2, AXIN1, PUS7, GTF3C3, ENSG00000281348, ENSG00000257477, SPOPL, AC051619.8, SHD, SH3BP4,
RNA5S13, ZAR1L, FBF1, SSX2IP, MIR4491, LRRC14, CXXC4-AS1, VCAN-AS1, SIMC1, ZFP91, ANAPC16, HMGCL, ZNF516, SNORD58B, MRFAP1, ENSG00000281501, ING2, SWSAP1, DUX4L17, CHKB-DT, SLC12A2-DT, TRMT61A, RPS6KA6, ENSG00000271938, PSD2-AS1,
ZFP3-DT, LOC124900275, EFEMP1, AL732292.2, PPT2-EGFL8, MIR365BHG, AC092171.4, DDX11, HMGB3P22, ZNF702P, PAX9, FAM78B, PITPNA-AS1, UBE2V2, ENSG00000225511, KIF26A, GLIPR1L1, EYA2-AS1, ENSG00000280232, BNIP1, ATG5, BICD1-AS1, PSME4, MTCH2, NTM-AS3,
TLCD2, RIPK3, F2R, APOLTP, XKR5, ATP5MC3, ENSG00000232756, UACA, AL591845.1, DUX4L16, RNVU1-34, RAD51, AC009063.3, AL357078.1, ZSWIM5, VSTM2B, NOLC1, LINC02044, SLC10A4, SMIM17, RNU1-5P, SNORA74D, LCN15, AL512506.1, RABL6,
MARS1, BBOF1, SKIC3, ARPIN, PRKX, GSN-AS1, CYB5R1, SECISBP2L, NAIF1, WDR48, MIR4500HG, MIR6876, SNORA64, ENSG00000268823, SLC5A3, ENSG00000246889, L3MBTL3, R3HDM2-DT, ENSG00000280003, ENSG00000230415, SPOCD1, TUBA1A, OAF, WNT2B, H4C5,
SEPTIN5, STK32B, TRGJ2, CDC5L, SYT6, GTF3C2-AS2, YARS1, JTB, ACVR2B-AS1, STEEP1, PSMA1, TUBB4A, MIR4311, DYNC1LI2-DT, AC073957.1, ANKRD62, ENSG00000271495, EPHX1, ANTXR1, AL138831.2, RASSF8, LYPD3, LOC100421651, PLEKHG5, UBE2F-SCLY,
PLAAT4, LINC00533, MAGI3, ENSG00000227925, LOC105373418, RN7SKP21, RNU2-6P, SLC30A3, ENSG00000278324, MAGOH-DT, WDR11, LOC107985535, DCUN1D4, MIR4477B, ZNF366, C11orf96, ATG13, NRP1, ENSG00000283411, EIF1AD, SVOPL, NT5C3A, PLSCR2, ENSG00000257803, TUBGCP2,
LOC107985532, HS1BP3-IT1, AC015936.2, WDR87, SNX2, POP5, LINC02080, PBRM1, SKIL, RNU6-394P, PAPOLB, ENSG00000260851, PTMA, AC006157.1, PIAS2, TRIM58, PARP4, FRAT1, DEPDC1-AS1, RPL7AP80, ENSG00000226330, PEX11B, ARHGAP11A, PC, HYLS1,
MIA, SMAD7, CDCA2, SENP5, ZSCAN10, AC005280.1, LOC124900229, PSMB4, ENSG00000250508, PAQR5-DT, PET100, ENSG00000267047, DUBR, AC011481.1, CLIP1, ZNF429, ENSG00000232875, RAD21, ENSG00000277469, ENSG00000257488, RNU6ATAC32P, PARD6G-AS1, TBC1D9, UNC80, TLCD1,
SPSB3, SSB, HDAC11-AS1, HMGB1, ENSG00000251234, ENSG00000227713, PIAS3, SCARNA9, ITGB6, ALPP, RPL30P5, TSPAN31, RBM17, SH2D7, BMP6, CASP3, TMEM68, METTL1, ST13P17, LOC107985433, AL357936.1, ERCC3, MTHFR, MRPL44, FAM50A,
ENSG00000249808, CCDC106, RNU6-1160P, SNX25, CSHL1, NDUFS7, MPL, ZNF391, PDCD6, ENSG00000176659, ENSG00000237021, TERT, SLC16A11, ENSG00000235955, THAP2, CHRNA2, AC027682.4, PDE3B, PCGF3-AS1, TIGIT, ARL8A, C22orf39, PPP2R3B, NIPAL3, MRPL24,
TGS1, TANGO6, ENSG00000258168, LTBR, RNU6-1210P, ENSG00000133961, ENSG00000269025, GHITM, SFXN2, NFU1, SMIM5, ZSCAN1, ENSG00000258863, PTGS1, RGR, ENSG00000221990, TRAV12-1, SETD1A, DUSP22, ENSG00000236278, AC127002.2, SORL1, ENSG00000254331, LINC01497, HACD1,
MIR4279, KIAA1755, USP2-AS1, ETNK2, ADAMTS20, WDR46, PTPN14, CASKIN2, SNORA71E, CAAP1, PRIMA1, RNU6-784P, STX18, PLAC9P1, MAN2C1, LINC02217, SAG, L3MBTL4-AS1, BCOR, ENSG00000277524, CRTC3, PTK2, DNAI1, TRGJP, GSTM2,
RHBDD2, SEPTIN9, AC027644.3, ERCC6L2-AS1, ARL3, PPME1, TGIF2, RNF169, KCNA7, RAB7A, BTBD7, RNF11, ENSG00000279426, PRSS3, CRYZL1, PRPF40B, NT5C2, ENSG00000233836, ENSG00000233854, RASGRP2, ENSG00000213277, GPR176-DT, ENSG00000264575, ENSG00000261147, SCAND3-AS1,
SIGLEC9, MARVELD3, ENSG00000274827, DLAT, HHATL, GABPA, LOC101929021, AL450992.1, TBX21, MIR548M, ENSG00000257355, SRSF3, BCL6, PPP1R13L, ARL15, AC009570.1, MIR181A2HG, EIF5A2, MAFF, AC025442.1, IFT22, GTF2F2, ENSG00000217825, LONRF1, PPP4R3B,
AC104521.1, MAHAC, PPP2R5B, G6PD, PEX26, APEH, PIPOX, RUVBL2, TM4SF19-AS1, CNIH3-AS2, RPS20P25, HIBADH, ENSG00000228175, TIPIN, SLC39A5, MTMR9, SSTR5, NUCB2, ENSG00000260342, CLPB, LCE1E, ENSG00000247317, FXYD5, GPRC5C, H2BC12,
PAIP1, MIIP, AC022558.3, TTBK1, NCAPD3, CD164, PSMB11, RGL2, KLHDC7A, RNU6-892P, FASN, CYP26A1, ARHGAP44, AATBC, AC104389.2, AP1S2, AP003174.1, POLK, HLA-B, TM6SF1, ENSG00000278966, MISP3, SPRYD3, AIM2, TOMM40
